PMC7848376-SCT3-10-251-s003.docx-3-PI3K-AKT SIGNALING PATHWAY TARGET GENES N 209 4 AKT1
Homo sapiens, Enrichr library Rummagene kinases

Study: PMC7848376
Set type: gene sets mined from supplementary tables of open-access papers
Resource: https://rummagene.com/

Genes (23):
PRLR PPP2CA CREB5 TP53 PHLPP1 THEM4 PPP2R5D FGF2 YWHAH CCNE2 ATF6B JAK2 MTOR COL4A5 HSP90AA4P ITGA11 FN1 HSP90AA1 LAMB2 RPS6KB1 PDGFD IL6 LPAR1
